# ZNF133 (zinc finger protein 133)

Organism: Homo sapiens
Source: ChEA3 tissue library, adipose
Content: genes co-expressed with the factor in samples of this tissue

Co-expressed genes (300):
ZNF337, SEC16B, RP11-159D12.5, TMEM62, RP4-777O23.3, AP4B1, ERMAP, ZNF23, AGAP4, KLRA1P, ZNF211, KRABD4, CDK3, BMS1P3, SH3BP5, PARP16, CELF6, KCNJ8, CBY1, CFAP70, ANKRD20A17P, ITFG2, AGAP9, RNASE4, GFOD3P,
CHMP4A, ANG, AGAP6, RP11-96C23.11, ZNF410, ZNF596, ARIH2, CAPN3, MSH5-SAPCD1, HOXB3, PCGF3, AC090958.5, EIF2B4, HCG27, PEX1, DCUN1D2, AP003419.11, CTD-2649C14.1, PLGLB1, ERVK3-1, RP11-6L6.2, SSUH2, JAKMIP3, VXN, AP000347.4,
RBM5, OBI1, RP11-949J7.8, SAPCD1, OR7E13P, BEND7, ZNF550, SMIM10L2A, RP11-141C7.2, PCTP, HMGN2P15, PCED1B, ZNF839, C14orf93, ATP6AP1L, COCH, AC010547.9, SETMAR, ULK4P1, RP11-295P9.13, GAPDHS, GLE1, ZNF600, RP11-551L14.8, AC068279.3,
BBOF1, RRN3P1, GOLGA8M, CYP4F60P, RP11-903H12.5, GS1-259H13.13, TMEM265, ZFP92, SMAD1, ZFP90, PZP2P, UBE2L5, DDX19B, KIZ, FBXW10B, ASRGL1, RBM19, ACSM5, GJA5, NINJ2, NUP210P3, MED4, ABCB4, AGAP5, ZNF137P,
LAP3, RP11-434D12.1, SMIM26, INCA1, GUCY2C, PPIEL, DONSON, RBFA, RP11-392E22.9, ZNF875, CFAP44, AF011889.5, METTL17, AGAP10P, WEE2, ZNF22, RP13-512J5.1, OS9, CIMIP6, CTXND1, SLC16A6P1, UBXN8, IK, PHF24, ACOT6,
NOL12, VPS52, IFNAR2, ZNF174, RP11-403P17.5, KIAA0040, DENND6A, RAB40B, PCBP2, ANKRD18DP, RFPL3S, SETD4, XXBAC-BPG181B23.6, THSD1, MDP1, AC005154.7, CWC15, MYO1H, RFX4, SDHAP1, TSPAN33, ZNF275, PKD1L3, NAB1, SPAAR,
VPS11, ZBTB32, RP11-206L10.8, CALCB, RP11-369J21.13, MRPL35P2, NFATC3, CTD-2104P17.1, SERGEF, CXXC4, ENDOU, AC007875.2, ZC3H10, SIGLEC17P, DCST1, NKAPP1, AKTIP, FAM238A, RP11-106M3.2, E2F4, RP11-248C1.3, RP11-274B21.12, RP11-119J18.1, NOS2, MS4A15,
ERLEC1P1, EOLA1, RP11-1221G12.2, CYP4F25P, OR2C3, RP11-506K19.1, LRRC37BP1, ZNF34, ADAD2, SPDYE18, RP11-182J1.14, GABARAPL1, PINK1, SULT1A3, PIP4P2, SSPN, LRRC77P, TPTE2P5, RP11-113D6.10, RNASE7, SNCAIP, INTS12, RPL23AP1, LINC02881, ZNF512,
PRSS51, ABCB1, RP11-213G2.1, AC016582.2, AC007326.1, POLR1HASP, RP11-23J9.7, RP11-33B1.1, FAM187B2P, CAVIN2, LRRC7, BP-2171C21.2, PDPR, CIBAR1, RP11-419C5.2, SIGLEC16, FAM238B, ZNF57, RP11-726G1.1, ACSM4, NBPF11, PIGL, C6orf47, TRGV4, YPEL4,
RP11-848P1.9, GPR61, WASHC2C, RP13-33H18.1, LILRA4, MRPS31, MT1DP, FTCDNL1, RP11-392E22.5, RP11-132M7.2, RP11-834C11.7, GABARAP, OR7E12P, AC073464.7, AGAP13P, CH17-270A2.2, GPS2, AAMDC, IFITM4P, HSPA14, RP11-195F19.5, CR848007.2, FAM91A1, CD99P1, MT1X,
SCAMP1, HSFY2, AKR1C8, OR8T1P, ZNF343, AC131097.4, HNRNPCP7, VMA12, PPP1R2, CTNNBIP1, RP11-402G3.5, RP11-250H24.2, POLR1H, CYP4F12, CLSTN2, PIK3R6, ENPP7P2, RP11-303G3.6, RP11-755J8.1, ZNF304, ZNF705EP, NBPF8, RP11-453E17.3, PFN1P4, DEFB109D,
RP11-43F13.1, TDH, RP11-382B18.5, PTCHD3P1, RP11-508N22.9, MICE, INHCAP, TRIM31, AC009120.3, PLGLB2, SIGLEC22P, HSD17B3, STRIP1, PAXBP1, AC129778.2, CTB-167G5.6, OR3A3, RPS21P4, CLCA4, ZNF700, RP11-763B22.3, RP11-574K11.31, AC004381.8, RP3-461F17.3, C1QTNF9
